Organism: Sus scrofa
Source: Gene Ontology annotations
Aspect: biological process
Evidence codes: IBA biological aspect of ancestor; IEA electronic annotation

Genes annotated directly (2):
- IER3IP1 (immediate early response 3 interacting protein 1): involved in, IBA; IEA
- BMP2 (bone morphogenetic protein 2): involved in, IEA

GO term: positive regulation of extracellular matrix constituent secretion
Any process that increases the rate, frequency, or extent of the controlled release of molecules that form the extracellular matrix, including carbohydrates and glycoproteins by a cell or a group of cells.
Identifier: GO:0003331
Parent terms: is a regulation of extracellular matrix constituent secretion; is a positive regulation of extracellular matrix organization; is a positive regulation of secretion by cell
Regulates: positively regulates extracellular matrix constituent secretion
